# Broad neck

Organism: Homo sapiens
Source: Human Phenotype Ontology gene annotations

Increased side-to-side width of the neck.

Genes with this phenotype in their diseases (36):
- HYLS1 (HYLS1 centriolar and ciliogenesis associated): hydrolethalus syndrome 1 (OMIM:236680)
- COG1 (component of oligomeric golgi complex 1): COG1-CDG (ORPHA:263508, occasional)
- BPTF (bromodomain PHD finger transcription factor): 17q24.2 microdeletion syndrome (ORPHA:529962, frequent)
- B3GLCT (beta 3-glucosyltransferase): Peters plus syndrome (OMIM:261540, 36/49)
- MED12 (mediator complex subunit 12): FG syndrome type 1 (ORPHA:93932, frequent)
- SVIL (supervillin): myofibrillar myopathy 10 (OMIM:619040, 4/4)
- MAP2K1 (mitogen-activated protein kinase kinase 1): cardiofaciocutaneous syndrome 1 (OMIM:115150, 2/2)
- MAPRE2 (microtubule associated protein RP/EB family member 2): skin creases, congenital symmetric circumferential, 2 (OMIM:616734)
- NF1 (neurofibromin 1): Neurofibromatosis type 1 due to NF1 mutation or intragenic deletion (ORPHA:363700, frequent)
- ZFX (zinc finger protein X-linked): intellectual developmental disorder, X-linked, syndromic 37 (OMIM:301118, 1/18)
- POLE (DNA polymerase epsilon, catalytic subunit): intrauterine growth retardation, metaphyseal dysplasia, adrenal hypoplasia congenita, genital anomalies, and immunodeficiency (OMIM:618336, 1/15)
- RPS28 (ribosomal protein S28): Diamond-Blackfan anemia 15 with mandibulofacial dysostosis (OMIM:606164, 1/2)
- WNT7A (Wnt family member 7A): phocomelia, Schinzel type (OMIM:276820, 3/5)
- RPS26 (ribosomal protein S26): Diamond-Blackfan anemia 10 (OMIM:613309, occasional)
- TECPR2 (tectonin beta-propeller repeat containing 2): Hereditary sensory and autonomic neuropathy due to TECPR2 mutation (ORPHA:320385, frequent); hereditary spastic paraplegia 49 (OMIM:615031, 5/5)
- RAPSN (receptor associated protein of the synapse): fetal akinesia deformation sequence 2 (OMIM:618388)
- PSMD12 (proteasome 26S subunit, non-ATPase 12): 17q24.2 microdeletion syndrome (ORPHA:529962, frequent)
- FILIP1 (filamin A interacting protein 1): neuromuscular disorder, congenital, with dysmorphic facies (OMIM:620775, 1/5)
- BRAF (B-Raf proto-oncogene, serine/threonine kinase): cardiofaciocutaneous syndrome 1 (OMIM:115150, 2/2)
- MAP2K2 (mitogen-activated protein kinase kinase 2): cardiofaciocutaneous syndrome 1 (OMIM:115150, 2/2)
- ZMYM2 (zinc finger MYM-type containing 2): neurodevelopmental-craniofacial syndrome with variable renal and cardiac abnormalities (OMIM:619522, 1/19)
- KRAS (KRas proto-oncogene, GTPase): cardiofaciocutaneous syndrome 1 (OMIM:115150, 2/2)
- HES7 (hes family bHLH transcription factor 7): spondylocostal dysostosis 4, autosomal recessive (OMIM:613686, 1/2)
- NUP88 (nucleoporin 88): fetal akinesia deformation sequence 4 (OMIM:618393, 1/3)
- SLC2A1 (solute carrier family 2 member 1): Hereditary cryohydrocytosis with reduced stomatin (ORPHA:168577, occasional)
- DHX37 (DEAH-box helicase 37): neurodevelopmental disorder with brain anomalies and with or without vertebral or cardiac anomalies (OMIM:618731, 1/5)
- TOGARAM1 (TOG array regulator of axonemal microtubules 1): Joubert syndrome 37 (OMIM:619185, 1/5)
- CCDC22 (CCC complex scaffolding subunit CCDC22): Ritscher-Schinzel syndrome 2 (OMIM:300963, 2/2)
- PHGDH (phosphoglycerate dehydrogenase): Neu-Laxova syndrome 1 (OMIM:256520, 1/3)
- IGBP1 (immunoglobulin binding protein 1): corpus callosum, agenesis of, with impaired intellectual development, ocular coloboma, and micrognathia (OMIM:300472, 2/2)
- MEGF8 (multiple EGF like domains 8): MEGF8-related Carpenter syndrome (OMIM:614976, 1/5)
- DHRS3 (dehydrogenase/reductase 3): craniosynostosis-scoliosis syndrome (OMIM:621499, 1/1)
- FHL1 (four and a half LIM domains 1): Uruguay faciocardiomusculoskeletal syndrome (OMIM:300280, 1/3)
- PPP1CB (protein phosphatase 1 catalytic subunit beta): Noonan syndrome-like disorder with loose anagen hair 2 (OMIM:617506, 2/9)
- TWIST1 (twist family bHLH transcription factor 1): Sweeney-Cox syndrome (OMIM:617746, 1/2)
- UBE2A (ubiquitin conjugating enzyme E2 A): intellectual developmental disorder, X-linked, syndromic, Nascimento type (OMIM:300860, 3/3); X-linked intellectual disability, Nascimento type (ORPHA:163956, frequent)

Identifier: HP:0000475
Synonyms: Increased width of neck; Wide neck
Parent terms: is a Abnormal neck morphology
